Organism: Homo sapiens
Source: ChEA3 tissue library, urinary
Content: genes co-expressed with the factor in samples of this tissue

Co-expressed genes (300):
CD81, DNAI1, RHOXF1, CTD-2587H24.4, ASIP, PMF1-BGLAP, TRAV8-2, BDP1P, RP11-578F21.6, AC002985.3, RP11-715J22.1, TMEM59, SIRPD, SLC12A1, INMT-MINDY4, CTD-2350C19.5, TRBV8-2, HYAL6P, RP4-734P14.4, PSME1, C9orf50, EIF1, TMEM171, RP11-292K15.1, KRTAP9-11P,
MTND2P3, RP3-369A17.6, RP11-281H11.2, RP11-241N4.2, RP5-1014O16.1, VN1R36P, FAM81B, RP11-683L23.6, TAF9P1, TAF9P2, CTC-550B14.10, RP11-296L20.1, AC151960.1, AC004866.1, RP11-1012A1.4, CTD-2027I19.2, UQCRC1, SSX14P, RP11-758H6.1, IGHVIII-25-1, RP11-507A3.1, RP11-373F14.1, IGHVIII-5-2, IGKV3D-34, DEFB105B,
ELOCP35, CTD-2533K21.2, AC007322.5, ELOCP10, ELOCP34, UBA52P9, MTND4LP25, RP11-390C19.1, LINC03052, OR5BM1P, USP9YP12, CTD-2054H24.1, RP11-248E9.4, CDY8P, RP11-790L1.3, USP9YP27, IGHVII-65-1, RP1-91N13.1, RP11-591L14.2, RP13-34L8.8, ELOCP12, ELOCP6, USP9YP11, IGHVII-62-1, MTND1P12,
RP11-450H5.3, RP11-100N3.2, RAB9AP2, RAB9AP5, AC005042.1, AC006499.9, AC008622.1, AC008641.1, AC010518.3, AC011380.1, AC012363.1, AC015818.6, AC016734.1, AC018902.1, AC022210.1, AC026449.1, AC055866.1, AC069499.1, AC073130.2, AC087499.8, AC096649.1, AC104581.1, AC105009.1, AC126407.1, AL135842.1,
AL138751.1, AL158839.1, AL162426.1, AL356135.1, AP001888.1, CH17-184J24.2, CH17-184J24.3, CH17-184J24.4, CH17-220P3.1, CH17-220P3.2, CH17-220P3.3, CR759815.1, CR847794.1, CT476828.1, CT476828.10, CT476828.12, CT476828.13, CT476828.14, CT476828.16, CT476828.17, CT476828.18, CT476828.19, CT476828.2, CT476828.23, CT476828.24,
CT476828.25, CT476828.3, CT476828.4, CT476828.6, CT476828.9, CTD-3216D2.4, DASS-397D15.4, GU182339.6, GU182354.3, GU182358.3, IGHD1-1, IGHD1-14, IGHD1-20, IGHD1-26, IGHD1-7, IGHD1OR15-1A, IGHD1OR15-1B, IGHD2-21, IGHD2-8, IGHD4-11, IGHD4-17, IGHD4-23, IGHD4-4, IGHD4OR15-4A, IGHD4OR15-4B,
IGHD5-12, IGHD5-18, IGHD5-24, IGHD5-5, IGHD5OR15-5A, IGHD5OR15-5B, IGHD6-13, IGHD6-19, IGHD6-25, IGHD6-6, IGHD7-27, IGHV1OR16-2, IGHVIII-22-2, NMTRS-TGA3-1, OFD1P13Y, RP1-66C13.2, RP11-144A16.5, RP11-145M9.2, RP11-157B13.10, RP11-23E10.5, RP11-324E6.8, RP11-32B5.4, RP11-432M8.4, RP11-467N20.8, RP11-483E23.12,
RP11-536P16.11, RP11-733D4.2, RP6-166C19.17, RP6-166C19.18, RP6-166C19.20, RP6-166C19.23, SPDYE13, TRBD1, TRDD1, TRDD2, TRDD3, TSPY16P, USP9YP24, WI2-1043J20.1, XXBAC-BCX105G6.11, GU182353.5, IGHVIII-5-1, RP11-932O9.3, RP11-1437A8.7, RP11-23E10.7, RP11-552E4.4, HPRT1P3, NYAP1, RP11-529A4.15, RP11-19P22.3,
RP11-395E19.5, RP11-1437A8.2, RP11-366N18.5, RP1-197O17.3, RP11-107P7.2, AF196972.10, GU182339.12, GU182347.12, CDY12P, CDY13P, GU182354.5, RP11-586K12.7, GXYLT1P1, AC010086.5, RP11-147B8.3, RPS29P28, BTG4P1, RP11-552J9.14, REXO1L10P, CH17-223I5.10, DEFA7P, RP11-726G23.6, RP11-716D19.1, RP11-17E15.1, RP11-564H18.1,
AC010154.2, TRDJ1, RP11-552J9.13, RP11-326A19.2, RP11-169K16.8, TEX28P1, TEX28P2, RP13-77O11.12, DUXAP11, MTND1P1, RP11-726G23.8, USP9YP18, MTCYBP6, RP1-85D24.4, IGKV3-25, AC092628.3, ZFP2, PNPLA4P1, AC008834.2, RP11-485B17.3, RP11-529A4.10, AC017019.1, RP11-105L10.1, RP11-441G8.1, CH17-223I5.7,
KB-1410C5.4, COX7A2, OR10AK1P, C10orf95, RP11-586K12.5, RP11-56L13.6, RP11-153F5.2, RP1-73A14.2, MTND4LP19, HSFY7P, HSFY8P, RP11-27G13.5, IGKV2D-19, RPS28P1, MTND3P3, CTD-2230M5.1, ARL2BPP10, ELOCP13, RIBC1, AC006328.9, MED13P1, ELOCP11, ELOCP16, RP11-630H24.3, RP11-536P16.8,
USP9YP16, USP9YP23, USP9YP30, NDUFS5P6, LCE3B, RP11-313I2.8, IGHD2-15, RP5-874C20.8, FCN2, AC133104.2, REXO1L9P, ARPC4-TTLL3, RP11-474O21.2, CTD-2331H12.9, RAB9AP4, RP5-1114G22.1, RP11-856M7.7, CHURC1-FNTB, CTD-2564P9.3, IGHD3-9, PIGPP4, RP1-197J16.1, RP11-179G8.1, USP9YP33, RP11-93B21.1

Transcription factor: IRX6 (iroquois homeobox 6)
